Neutrophil abnormality
Homo sapiens, DisGeNET, all sources

UMLS: C0427515
Class: Finding

Score 0.1 to 0.3 (74):
ACTC1, ACTN2, AK2, CRYAB, CYBA, CYBB, DES, DKC1, DMD, DNMT3B, DSG2, FKTN, FHL2, HELLS, HLA-B, LAMA4, LIG4, MYBPC3, MYD88, MYH6, MYH7, NCF2, NCF4, PARN, PLN,
PSEN1, PSEN2, RAF1, SCN5A, SDHA, SGCD, TAFAZZIN, TERC, TERT, TMPO, TNNC1, TNNI3, TNNT2, TPM1, TTN, VCL, CSRP3, TCAP, TAF1A, BAG3, ZBTB24, ABCC9, IKZF1, CAP2, NEBL,
TXNRD2, LDB3, DOLK, TINF2, ANKRD1, RTEL1, NSUN2, WRAP53, NOP10, NHP2, GATAD1, NLRC4, PRDM16, CYBC1, USB1, PPCS, CTC1, CDCA7, MYPN, NEXN, NLRP3, SAMD9L, RBM20, NCF1
